# developmental and epileptic encephalopathy 21

Organism: Rattus norvegicus
Source: Rat Genome Database disease ontology annotations
Evidence codes: ISO sequence orthology

A developmental and epileptic encephalopathy characterized by onset in the first months of life by intractable seizures and severely impaired psychomotor development that has material basis in homozygous or compound heterozygous mutation in the NECAP1 gene on chromosome 12p13.

Genes annotated directly (1):
- Necap1 (NECAP endocytosis associated 1): ISO from OMIM; ISO from ClinVar PMID:17576681

Identifier: DOID:0080443
Synonyms: DEE21; early infantile epileptic encephalopathy 21; EIEE21; NECAP1-RELATED DISORDER
Parent terms: is a early infantile epileptic encephalopathy; is a autosomal recessive disease; is a developmental and epileptic encephalopathy
